# NEK11 (NIMA related kinase 11)

Organism: Homo sapiens
Source: KEA3, mentha library
Content: binding partners from mentha

Interacting proteins (8):
APP FKBP5 HERC2 HSP90AA1 HSP90AB1 MYC NEK11 NEK2
